Organism: Homo sapiens
Source: MSigDB 2026.2.Hs, GO biological process

Members (81):
- AIF1 (allograft inflammatory factor 1)
- CD200R1 (CD200 receptor 1)
- SYT11 (synaptotagmin 11)
- TAFA3 (TAFA chemokine like family member 3)
- IL1R1 (interleukin 1 receptor type 1)
- SBNO1 (strawberry notch homolog 1)
- LRRK2 (leucine rich repeat kinase 2)
- LRP1 (LDL receptor related protein 1)
- IL18 (interleukin 18)
- TNFRSF1B (TNF receptor superfamily member 1B)
- DAGLA (diacylglycerol lipase alpha)
- TTC1 (tetratricopeptide repeat domain 1)
- IL1RAP (interleukin 1 receptor accessory protein)
- GRN (granulin precursor)
- CLU (clusterin)
- NR1D1 (nuclear receptor subfamily 1 group D member 1)
- FPR2 (formyl peptide receptor 2)
- PTGS2 (prostaglandin-endoperoxide synthase 2)
- NR3C1 (nuclear receptor subfamily 3 group C member 1)
- CX3CL1 (C-X3-C motif chemokine ligand 1)
- MAPK3 (mitogen-activated protein kinase 3)
- CNTF (ciliary neurotrophic factor)
- PLCG2 (phospholipase C gamma 2)
- TNFRSF1A (TNF receptor superfamily member 1A)
- ADORA2A (adenosine A2a receptor)
- VPS54 (VPS54 subunit of GARP complex)
- LDLR (low density lipoprotein receptor)
- APP (amyloid beta precursor protein)
- ADCY1 (adenylate cyclase 1)
- TNF (tumor necrosis factor)
- MIR181C (microRNA 181c)
- CST7 (cystatin F)
- AGER (advanced glycosylation end-product specific receptor)
- CCL5 (C-C motif chemokine ligand 5)
- ITGB2 (integrin subunit beta 2)
- ITGB1 (integrin subunit beta 1)
- MAPK1 (mitogen-activated protein kinase 1)
- TTBK1 (tau tubulin kinase 1)
- IGF1 (insulin like growth factor 1)
- CX3CR1 (C-X3-C motif chemokine receptor 1)
- MAPT (microtubule associated protein tau)
- ADCY8 (adenylate cyclase 8)
- TLR9 (toll like receptor 9)
- CCL3 (C-C motif chemokine ligand 3)
- IL4 (interleukin 4)
- C1QA (complement C1q A chain)
- CALHM2 (calcium homeostasis modulator family member 2)
- AZU1 (azurocidin 1)
- IL13 (interleukin 13)
- CD200 (CD200 molecule)
- IL6 (interleukin 6)
- TREM2 (triggering receptor expressed on myeloid cells 2)
- CCR1 (C-C motif chemokine receptor 1)
- MMP9 (matrix metallopeptidase 9)
- IFNG (interferon gamma)
- MMP3 (matrix metallopeptidase 3)
- TLR1 (toll like receptor 1)
- C5AR1 (complement C5a receptor 1)
- JAK2 (Janus kinase 2)
- STAP1 (signal transducing adaptor family member 1)
- MIR195 (microRNA 195)
- MIR142 (microRNA 142)
- MIR206 (microRNA 206)
- CD200R1L (CD200 receptor 1 like)
- NUPR1 (nuclear protein 1, transcriptional regulator)
- IFNGR2 (interferon gamma receptor 2)
- PSEN1 (presenilin 1)
- MIR181B1 (microRNA 181b-1)
- IL33 (interleukin 33)
- MIR26A1 (microRNA 26a-1)
- IL10RA (interleukin 10 receptor subunit alpha)
- IL10 (interleukin 10)
- MMP8 (matrix metallopeptidase 8)
- ITGAM (integrin subunit alpha M)
- IFNGR1 (interferon gamma receptor 1)
- SPHK1 (sphingosine kinase 1)
- SNCA (synuclein alpha)
- TYROBP (transmembrane immune signaling adaptor TYROBP)
- IL1B (interleukin 1 beta)
- PTPRC (protein tyrosine phosphatase receptor type C)
- TLR6 (toll like receptor 6)

Gene list: GOBP_NEUROINFLAMMATORY_RESPONSE
neuroinflammatory response
Exact source: GO:0150076
